arachidonate-CoA ligase activity
Xenopus tropicalis, Gene Ontology annotations

Catalysis of the reaction: arachidonate + ATP + CoA = AMP + arachidonoyl-CoA + diphosphate + H+.

Identifier: GO:0047676
Parent terms: is a long-chain fatty acid-CoA ligase activity
Aspect: molecular function
Evidence codes: IBA biological aspect of ancestor; IEA electronic annotation

Genes annotated directly (6):
- acsbg2 (acyl-CoA synthetase bubblegum family member 2): enables, IEA
- acsl1 (acyl-CoA synthetase long chain family member 1 protein): enables, IEA; IBA
- acsl4 (acyl-CoA synthetase long-chain family member 4): enables, IBA
- acsl5 (acyl-CoA synthetase long chain family member 5): enables, IEA; IBA
- acsl6 (acyl-CoA synthetase long chain family member 6): enables, IEA; IBA
- slc27a4 (solute carrier family 27 member 4): enables, IEA
